Gene set: CHRNG
Species: Homo sapiens
Database: Harmonizome dataset Pathway Commons Protein-Protein Interactions
Description: cholinergic receptor, nicotinic, gamma (muscle). The mammalian muscle-type acetylcholine receptor is a transmembrane pentameric glycoprotein with two alpha subunits, one beta, one delta, and one epsilon (in adult skeletal muscle) or gamma (in fetal and denervated muscle) subunit. This gene, which encodes the gamma subunit, is expressed prior to the thirty-third week of gestation in humans. The gamma subunit of the acetylcholine receptor plays a role in neuromuscular organogenesis and ligand binding and disruption of gamma subunit expression prevents the correct localization of the receptor in cell membranes. Mutations in this gene cause Escobar syndrome and a lethal form of multiple pterygium syndrome. Muscle-type acetylcholine receptor is the major antigen in the autoimmune disease myasthenia gravis.[provided by RefSeq, Sep 2009] (NCBI Entrez Gene Database, 1146)
Link: http://www.ncbi.nlm.nih.gov/gene/1146
Set type: interacting protein
Association: protein-protein associations from low-throughput or high-throughput protein-protein interaction data
Measurement: association by data aggregation

Genes (1):
CHRNA1
